Relations of Homo sapiens SNORD26 in curated interaction databases, through Pathway Commons

SNORD26 interacts with RNA28S5 (IntAct) [PMID 27184079]; TNIP2 (BioGRID) [PMID 27609421]; TRIM25 (BioGRID) [PMID 29117863].